Structure: pinna mesenchyme condensation
Species: Mus musculus
Database: Alliance of Genome Resources curated wild-type expression
Identifier: EMAPA:25351
Parent terms: part of pinna mesenchyme
Aspect: anatomical structure

Genes expressed here (4):
- Dusp7 (dual specificity phosphatase 7): (TS22, RNA in situ) PMID:18058922
- Msx1 (msh homeobox 1): (TS21, RNA in situ) PMID:1685989
- Fat1 (FAT atypical cadherin 1): (TS22, RNA in situ) PMID:10741417
- Bmp5 (bone morphogenetic protein 5): (TS22, RNA in situ) PMID:9475750; (TS21, RNA in situ) PMID:7958439
